Organism: Rattus norvegicus
Source: Gene Ontology annotations
Aspect: biological process
Evidence codes: IMP mutant phenotype

Genes annotated directly (2):
- Shc1 (SHC adaptor protein 1): involved in, IMP PMID:27270176
- Ednrb: involved in, IMP PMID:10749572

Further genes annotated to more specific terms (25):
Bcar1 Crk Il1rl1 Irs2 Kdm6a Klf1 Klf10 Klf11 Klf12 Klf13 Klf14 Klf15 Klf16 Klf2 Klf3 Klf4 Klf5 Klf6 Klf8 Klf9 Myc Prkd1 Rbfox2 Sirt6 Zfp352

GO term: response to endothelin
Any process that results in a change in state or activity of a cell or an organism (in terms of movement, secretion, enzyme production, gene expression, etc.) as a result of an endothelin stimulus. Endothelin is any of three secretory vasoconstrictive peptides (endothelin-1, -2, -3).
Identifier: GO:1990839
Parent terms: is a response to peptide hormone
Child terms with annotated genes: cellular response to endothelin (25)
